Organism: Drosophila melanogaster
Source: FlyBase phenotype annotations (phenotypic class, or the anatomical structure affected)

Genes whose perturbation gives this phenotype (3):
- flw (flapwing): flw<2> PMID:410901
- vtw (vertical wings): vtw<2> PMID:410901; vtw<1> PMID:410901
- wupA (wings up A): wupA<hdp-3> PMID:8052239; wupA<hdp-2> PMID:1899228; wupA<hdp-2> PMID:410901

Phenotype: muscle cell of tergosternal muscle 47b
Any muscle cell (FBbt:00005074) that is part of some tergosternal muscle 47b (FBbt:00058895).
Identifier: FBbt:00003374
Synonyms: DVM 47b cell
Parent terms: is a tergosternal muscle cell; part of tergosternal muscle 47b
